# Familial Cirrhosis with Deposition of Abnormal Glycogen

Organism: Homo sapiens
Source: Rat Genome Database disease ontology annotations
Evidence codes: IAGP association of genotype and phenotype

Genes annotated directly (2):
- GAA (alpha glucosidase): IAGP from ClinVar PMID:11071489
- GBE1 (1,4-alpha-glucan branching enzyme 1): IAGP from ClinVar; IAGP from ClinVar PMID:16528737; IAGP from ClinVar PMID:17576681; 2 more

Identifier: DOID:9007811
Parent terms: is a glycogen storage disease IV
